# death-inducing signaling complex

Organism: Canis lupus familiaris
Source: Gene Ontology annotations
Aspect: cellular component
Evidence codes: IBA biological aspect of ancestor; IEA electronic annotation

A protein complex formed by the association of signaling proteins with a death receptor upon ligand binding. The complex includes procaspases and death domain-containing proteins in addition to the ligand-bound receptor, and may control the activation of caspases 8 and 10.

Genes annotated directly (4):
- FADD (Fas associated via death domain): part of, IEA
- RIPK1 (receptor interacting serine/threonine kinase 1): part of, IEA
- CFLAR (CASP8 and FADD like apoptosis regulator): part of, IEA
- CASP3 (caspase 3): part of, IBA; IEA

Further genes annotated to more specific terms (2):
CASP10, FAS

Identifier: GO:0031264
Synonyms: death receptor-induced signaling complex; death receptor-induced signalling complex; death-inducing signalling complex; DISC; DISC protein complex
Parent terms: is a plasma membrane protein complex
Child terms with annotated genes: CD95 death-inducing signaling complex (3)
